Organism: Mus musculus
Source: Gene Ontology annotations
Aspect: molecular function
Evidence codes: IEA electronic annotation; ISO sequence orthology

Genes annotated directly (1):
- Cacna2d1 (calcium channel, voltage-dependent, alpha2/delta subunit 1): contributes to, IEA; ISO

GO term: voltage-gated calcium channel activity involved in bundle of His cell action potential
Enables the transmembrane transfer of a calcium ion by a voltage-gated channel across the plasma membrane of a bundle of His cardiac muscle cell that contributes to the depolarization phase of an action potential. A voltage-gated channel is a channel whose open state is dependent on the voltage across the membrane in which it is embedded.
Identifier: GO:0086057
Synonyms: voltage-gated calcium channel activity involved in bundle of His cardiac muscle cell action potential
Parent terms: is a voltage-gated calcium channel activity involved in cardiac muscle cell action potential
